# Myocardial Ischemia

Organism: Homo sapiens
Source: Enrichr library DisGeNET
Set type: genes associated with a disease
Resource: https://www.disgenet.org

Genes (447):
ABCA1, ABCC6, ABCC8, ABCC9, ABCG1, ABO, ABRAXAS2, ACE, ACE2, ACOT2, ACTB, ADAMTS13, ADH1B, ADH1C, ADIPOQ, ADM2, ADORA1, ADORA2B, ADRB1, ADRB2, ADRB3, AGER, AGT, AGTR1, AIRE,
AK1, AKR1B1, AKT2, ALB, ALDH2, ALDH6A1, ALDOA, AMPD1, ANGPT1, ANK2, ANKRD1, ANXA5, APLNR, APLP2, APOA1, APOB, APOC3, APOE, APRT, AQP4, ARC, AREG, ATF3, ATM, ATP1A1,
ATP2B1, ATP5PF, ATXN1, BCL2, BHLHE40, BMAL1, BMP2, C1QB, CAD, CALM1, CALM2, CALM3, CALR, CAMK2D, CANX, CAV3, CCL2, CCL3, CCL4, CCN1, CCN2, CCNA2, CCND1, CCND2, CCR2,
CCR5, CD14, CD36, CD38, CD40LG, CDH2, CEBPD, CES3, CETP, CHI3L1, CHIT1, CHRNA4, CIRBP, CLEC10A, COL5A2, COMT, COPD, COX5B, COX8A, CPT1B, CREG1, CRIPTO, CRK, CRP, CTSC,
CTTNBP2, CX3CL1, CXCL10, CXCL12, CXCL2, CXCL8, CYBA, CYP2B6, CYP2C19, CYP2C9, CYP2D6, CYP2R1, CYP3A4, CYSLTR1, DAP, DCN, DDIT3, DES, DLAT, DMD, DNAH8, DNM1L, DUSP1, DUSP6, DYSF,
EDIL3, EDN1, EDNRA, EDNRB, EEF1A2, EEF2, EGR1, EGR2, EIF2A, EIF2AK3, EIF5A, ELN, ENDOG, ENSA, ENTPD1, EPHX2, EPRS1, ERBB2, ESR1, F2, F2RL1, F3, F5, F7, FABP3,
FABP5, FEV, FEZ2, FGB, FGF1, FGF2, FGF4, FHL2, FOXO1, FSD1, FSD1L, FXYD1, GAS5, GATM, GBP2, GCH1, GCKR, GCLC, GCLM, GDF10, GDF15, GHR, GJA1, GJA4, GK,
GMFG, GNA12, GPD1L, GRK2, GRK5, GSTA1, GSTM1, GSTM2, GSTP1, GSTT1, GYG1, HADHA, HBA1, HFE, HGF, HIF1A, HIVEP2, HK1, HK2, HLA-DRB1, HLA-E, HMGB1, HMGCS2, HMOX1, HRH2,
HSPA1A, HSPA2, HSPA4, HSPA5, HSPA9, HSPB1, HSPB2, HSPB3, HSPB6, HYOU1, ICAM1, ID1, ID3, IFNGR1, IFRD1, IGF1, IGF2, IGFBP1, IGFBP3, IGFBP7, IL10, IL18, IL18BP, IL1A, IL1B,
IL1RN, IL2, IL6, IL6ST, INS, IRF1, IRF2BP2, ISYNA1, JAK2, JUNB, KCNH2, KCNJ8, KCNQ1OT1, KDR, KISS1, KIT, KITLG, KL, KLF4, KLK1, KLK4, KNG1, LCT, LDHA, LDLR,
LONP1, LOX, LPA, LPL, LTA, LTC4S, LYPD4, MAGEE1, MANF, MAP3K8, MAPK14, MAPK3, MAPRE1, MBL2, MEOX2, MIF, MIR141, MIR144, MIR145, MIR150, MIR151A, MIR21, MIR210, MIR214, MIR377,
MIR451A, MMP14, MMP2, MMP9, MPO, MSC, MSN, MSX2, MT-CO2, MTHFR, MTTP, MX1, NCAM1, NEDD4, NFKBIA, NMU, NOD1, NOS2, NOS3, NPC1L1, NPHS2, NPPA, NPPB, NPPC, NPR1,
NPTN, NR4A1, NUCLEOLIN, OLR1, P2RX7, P4HB, PADI4, PARP1, PARP4, PCSK9, PDE4B, PDHA1, PDK4, PDLIM5, PEBP1, PECAM1, PER2, PFKFB3, PFKM, PGM1, PGR-AS1, PIK3CA, PIK3CB, PIK3CD, PIK3CG,
PLA2G2A, PLA2G6, PLD1, PLG, POMC, PON1, PPARA, PPARG, PPAT, PPIG, PPM1B, PPP1R15A, PPP2CA, PPP3CA, PPP3R1, PRDX6, PRKAA1, PRKAA2, PRKAB1, PRKCE, PSMB5, PTGS2, PTMS, PTPRA, PYGB,
RAB12, RAB1B, RAB5A, RAB7A, RALBP1, RBM45, RCAN1, RELB, REN, RGCC, RHOC, RLN3, RNF146, RPL17, RSAD2, RTN1, RUNX1, RXRG, RYR2, S1PR2, S1PR3, SCG2, SCN5A, SELE, SELL,
SELP, SENP1, SERPINB2, SERPINE1, SESN2, SETD2, SHH, SIRT1, SLC23A1, SLC33A1, SLC35G1, SLC5A1, SLC6A6, SLC8A1, SLN, SNAP23, SOCS3, SOD2, SOD3, SPARC, SPHK1, SPP1, STAT3, STAT5A, STAT6,
SULT1A1, TAP1, TCF7L2, TFPI, TFRC, TGFB1, THPO, TIPARP, TLE4, TLE5, TLR2, TLR4, TMED2, TMPO, TNF, TNFRSF11B, TNFRSF1A, TNFRSF1B, TNNT2, TOR2A, TRIB1, TRIM63, TRIM72, TTN, TUBA1A,
TXNIP, TXNRD1, TYMP, UCN, UGCG, UGT1A1, UGT1A6, UQCRFS1, UTS2, UTS2B, UTS2R, VCAM1, VEGFA, VEGFB, VEGFC, VWF, XPR1, YAP1, ZC3H12A, ZEB1, ZFP36, ZNF202
